Organism: Homo sapiens
Source: Harmonizome dataset GO Cellular Component Annotations 2025
Set type: cellular component
Association: gene-cellular component associations from curated gene annotations
Measurement: association by literature curation

Genes (100):
WNT5A, ERO1A, FGF23, MMP11, MUCL1, DCN, FURIN, RHBDF2, SDC2, MMP16, DEFA3, MUC21, GPC2, WNT4, WNT7B, PCSK6, ZG16, APP, MUC5B, CSPG4, INS, F7, MMP14, CSPG5, PCSK5,
LALBA, MUC13, PROC, SDC1, PROS1, WNT7A, ACAN, FMOD, PODXL2, SDF4, GPC6, DEFB103A, BCAN, PDGFA, GPC4, SDC4, DEFA5, MUC15, GOLIM4, MUC7, BGLAP, MUC16, HSPG2, MUC2, PDGFB,
MUC12, MUC4, BPNT2, WNT1, SOD3, UMOD, TGFB1, WNT5B, GPC5, WNT6, GAS6, HS3ST1, MUC20, PRELP, MUC17, WNT3A, PROZ, LUM, NCAN, DEFA4, RAB33B, DEFB4A, NGF, DEFB1, DEFA6,
VCAN, TTF2, MUC3B, FAM110A, WNT3, MUC6, MUC19, GPC1, DEFA1, KERA, AGRP, GPC3, SDC3, F9, PPIL2, LHB, MUC1, MUC5AC, OMD, AGRN, OGN, CHGA, F8, DAG1, BGN

Gene list: Golgi lumen
The volume enclosed by the membranes of any cisterna or subcompartment of the Golgi apparatus, including the cis- and trans-Golgi networks. (Gene Ontology, GO_0005796)
Link: http://amigo.geneontology.org/amigo/term/GO:0005796
